Gene set: VCAP
Species: Homo sapiens
Database: Harmonizome dataset COSMIC Cell Line Gene CNV Profiles
Description: Human prostate cancer cell line. (BRENDA Tissue and Enzyme Source Ontology, BTO_0003215)
Set type: cell line
Association: gene-cell line associations by copy number variation of gene across cell lines
Measurement: copy number variation by microarray

High copy number (56):
SLC22A10, PLAAT4, PLAAT5, PLAAT2, LGALS12, SLC22A9, RPS6KA4, PLAAT3, VEGFB, FKBP2, PRDX5, NUDT22, ANKRD10, SPINDOC, ESRRA, SOX1, DNAJC4, BAD, ING1, PLCB3, GPR137, ATL3, MIR1237, CCDC88B, TEX29,
TRMT112, FLRT1, ARHGEF7, STIP1, FERMT3, PPP1R14B, TRPT1, PRECSIT, KCNK4, CATSPERZ, LOC100996455, ZFTA, MACROD1, MARK2, NAA40, RTN3, RCOR2, CARS2, NAXD, COX8A, OTUB1, COL4A2-AS1, RAB20, MYO16, MYO16-AS1,
IRS2, AR, COL4A2, COL4A1, CDKAL1, PCAT1

Low copy number (5):
BNIP3L PPP2R2A USP10 CRISPLD2 ZDHHC7
